mRNA cap methyltransferase RNMT:RAMAC complex
Homo sapiens, Gene Ontology annotations

A protein complex that consists of RNA guanine-7 methyltransferase (RNMT) and RNA guanine-7 methyltransferase activating subunit (RAMAC) and is involved in mRNA cap methylation.

Identifier: GO:0160130
Parent terms: is a methyltransferase complex
Aspect: cellular component
Evidence codes: IDA direct assay

Genes annotated directly (2):
- RNMT (RNA guanine-7 methyltransferase): part of, IDA PMID:22099306
- RAMAC (RNA guanine-7 methyltransferase activating subunit): part of, IDA PMID:22099306
